Gene list: CDH4
Organism: Homo sapiens
Source: Harmonizome dataset MSigDB Cancer Gene Co-expression Modules
Set type: co-expressed gene
Association: gene-gene associations by co-expression of genes across collections of microarray samples
Measurement: gene expression by microarray or RNA-seq
cadherin 4, type 1, R-cadherin (retinal). This gene is a classical cadherin from the cadherin superfamily. The encoded protein is a calcium-dependent cell-cell adhesion glycoprotein comprised of five extracellular cadherin repeats, a transmembrane region and a highly conserved cytoplasmic tail. Based on studies in chicken and mouse, this cadherin is thought to play an important role during brain segmentation and neuronal outgrowth. In addition, a role in kidney and muscle development is indicated. Of particular interest are studies showing stable cis-heterodimers of cadherins 2 and 4 in cotransfected cell lines. Previously thought to interact in an exclusively homophilic manner, this is the first evidence of cadherin heterodimerization. Three transcript variants encoding different isoforms have been found for this gene. [provided by RefSeq, Nov 2011] (NCBI Entrez Gene Database, 1002)
Link: http://www.broadinstitute.org/gsea/msigdb/cards/MORF_CDH4

Genes (139):
RAD51D, MLLT10, CDH4, TMEM26, LGI1, CTRL, IPO9, ADAMTSL3, HCRTR2, CALN1, EDIL3, CCR3, GLRA3, CMKLR2, IL4, LDB3, PAX6, F2RL1, SRPK3, SLC17A1, POLR1HASP, SCN7A, IL11RA, RYR3, RGS7,
MPZL1, MAP2K7, AKAP3, S100A5, SULT4A1, GCM1, GJB5, TRIO, KLRC4, NR1I2, NPAS2, RORB, FGA, GRIK1, STARD5, VIP, EXOC4, PLPPR4, ROR2, SPAG11B, TTTY1, COLGALT2, PLXNA3, SLC17A3, CDC73,
NEB, TACC2, SOAT2, FLJ16124, ELL2, ANXA10, HNF1A, PAX7, SLC15A1, MAGEA8, SLC17A7, ERCC4, CRHR1, STAC, TENM4, CADM4, ADAM20, PSD, ATP4B, SIX6, RXRG, HSD3B2, P2RY10, NPFF, CAMK4,
GPR19, FSHR, DNAJC22, ATXN3, CEP162, SPRR2C, ZNF202, B4GALT6, HTR1E, KRT34, HOXB7, PSG1, SUPT3H, LECT2, KCNA5, ABO, AMMECR1, NHEJ1, DMD, COL8A1, ZSCAN26, FAM153B, HOXC11, PCM1, F2RL3,
MAP2, FGF2, NR3C2, ATF2, APOBEC1, COL19A1, SERPINA4, CCL16, PART1, MINDY2, FGF18, GNG4, SLC6A4, PPM1E, OR2B6, ZNF132, ZNF157, ST8SIA1, FOSL1, SLC46A3, DRD1, TNK1, PHOX2B, HTR2C, NTNG2,
TBX19, JADE3, IFNA14, GYS2, KRT2, LILRA1, SLC6A2, TBXT, MAGEA9, ADAMTS3, FZD5, ABCB1, KPNA1, PHLDB1
